# regulation of postsynaptic specialization assembly (GO:0099150)

Organism: Homo sapiens
Source: miEAA, GO Annotations indirect mature

microRNAs (11):
- hsa-miR-223-5p
- hsa-miR-297
- hsa-miR-3177-5p
- hsa-miR-4711-3p
- hsa-miR-511-3p
- hsa-miR-567
- hsa-miR-574-5p
- hsa-miR-6817-3p
- hsa-miR-6867-5p
- hsa-miR-6873-3p
- hsa-miR-7110-3p
